capns1
Homo sapiens, Harmonizome dataset GeneRIF Biological Term Annotations

calpain, small subunit 1. This gene is a member of the calpain small subunit family. Calpains are calcium-dependent cysteine proteinases that are widely distributed in mammalian cells. Calpains operate as heterodimers, comprising a specific large catalytic subunit (calpain 1 subunit in Calpain I, and calpain 2 subunit in Calpain II), and a common small regulatory subunit encoded by this gene. This encoded protein is essential for the stability and function of both calpain heterodimers, whose proteolytic activities influence various cellular functions including apoptosis, proliferation, migration, adhesion, and autophagy. Calpains have been implicated in neurodegenerative processes, such as myotonic dystrophy. A pseudogene of this gene has been defined on chromosome 1. Alternative splicing results in multiple transcript variants. [provided by RefSeq, Oct 2014] (NCBI Entrez Gene Database, 826)

Set type: biological term
Association: gene-biological term associations from literature-supported statements describing functions of genes
Measurement: association by literature curation

Genes (7):
ALOX15, CAPNS1, IL6, JUN, LEP, NRF1, RASA1
